Organism: Homo sapiens
Source: Harmonizome
SNP-phenotype associations curated by ClinVar users from various sources

## Retinal dystrophy with inner retinal dysfunction and ganglion cell abnormalities
Genes: ITM2B

## Hypercarotenemia and vitamin a deficiency, autosomal dominant
Genes: BCO1

## Arrhythmogenic right ventricular cardiomyopathy, type 12
Genes: JUP

## Brain small vessel disease with hemorrhage
Genes: COL4A1

## DFNA 2 Nonsyndromic Hearing Loss
Genes: KCNQ4

## Klippel-Feil syndrome 2, autosomal recessive
Genes: MEOX1

## Heterotopia, periventricular, autosomal recessive
Genes: ARFGEF2

## Heart block, nonprogressive
Genes: SCN5A

## Van der Woude syndrome
A syndrome characterized by the combination of lower lip pits, cleft lip with or without cleft palate and cleft palate alone. (Human Disease Ontology, DOID_0060239)
Genes: IRF6

## Blood group, junior system
Genes: ABCG2

## Charcot-Marie-Tooth disease, type 4B3
Genes: SBF1

## X-linked rolandic epilepsy with mental retardation and speech dyspraxia
Genes: SRPX2

## Trichorhinophalangeal syndrome type 3
Genes: TRPS1

## Severe combined immunodeficiency disease
Genes: DCLRE1C, IL7R, JAK3, RAG1

## NEUROPATHY, HEREDITARY SENSORY AND AUTONOMIC, TYPE I, SEVERE
Genes: SPTLC1

## Skin/hair/eye pigmentation, variation in, 10
Genes: TPCN2

## Thrombocytosis, benign familial microcytic
Genes: MPL

## Multiple congenital anomalies-hypotonia-seizures syndrome
Genes: PIGN

## GM1-GANGLIOSIDOSIS, TYPE I, WITH CARDIAC INVOLVEMENT
Genes: GLB1

## Arginine:glycine amidinotransferase deficiency
An amino acid metabolic disorder that has_material_basis_in a mutation in the GATM gene resulting in deficiency of arginine:glycine amidinotransferase which then limits creatine synthesis. (Human Disease Ontology, DOID_0050712)
Genes: GATM

## 4-Alpha-hydroxyphenylpyruvate hydroxylase deficiency
Genes: HPD

## Epilepsy, progressive myoclonic 4, with or without renal failure
Genes: SCARB2

## Familial hypertrophic cardiomyopathy 13
Genes: TNNC1

## Congenital disorder of glycosylation type 2k
Genes: TMEM165

## Temtamy preaxial brachydactyly syndrome
An autosomal recessive disease that is characterized by brachydactyly, hyperphalangism of digits, facial dysmorphism, dental anomalies, sensorineural hearing loss, delayed motor and mental development, and growth retardation and has_material_basis_in homozygous mutation in the CHSY1 gene. (Human Disease Ontology, DOID_0050814)
Genes: CHSY1

## Congenital disorder of glycosylation type 1N
Genes: RFT1

## Leukoencephalopathy, cystic, without megalencephaly
Genes: RNASET2

## Knuckle pads, deafness AND leukonychia syndrome
Genes: GJB2

## X-linked mental retardation 58
Genes: TSPAN7

## Opitz-Frias syndrome
Genes: MID1


Collection: ClinVar Gene-Phenotype Associations
